PELI2
Homo sapiens, Harmonizome dataset Pathway Commons Protein-Protein Interactions

pellino E3 ubiquitin protein ligase family member 2.  (NCBI Entrez Gene Database, 57161)

Link: http://www.ncbi.nlm.nih.gov/gene/57161
Set type: interacting protein
Association: protein-protein associations from low-throughput or high-throughput protein-protein interaction data
Measurement: association by data aggregation

Genes (22):
- IRAK4 (interleukin 1 receptor associated kinase 4)
- FN1 (fibronectin 1)
- ERO1A (endoplasmic reticulum oxidoreductase 1 alpha)
- IRAK1 (interleukin 1 receptor associated kinase 1)
- UBE2V1 (ubiquitin conjugating enzyme E2 V1)
- LTBP3 (latent transforming growth factor beta binding protein 3)
- PICALM (phosphatidylinositol binding clathrin assembly protein)
- TRAF6 (TNF receptor associated factor 6)
- SRPK1 (SRSF protein kinase 1)
- CREB3L3 (cAMP responsive element binding protein 3 like 3)
- UBQLN4 (ubiquilin 4)
- DEAF1 (DEAF1 transcription factor)
- HNRNPK (heterogeneous nuclear ribonucleoprotein K)
- UBE2N (ubiquitin conjugating enzyme E2 N)
- MYD88 (MYD88 innate immune signal transduction adaptor)
- LAMC3 (laminin subunit gamma 3)
- IRAK2 (interleukin 1 receptor associated kinase 2)
- THAP7 (THAP domain containing 7)
- NR2C2 (nuclear receptor subfamily 2 group C member 2)
- BCL10 (BCL10 immune signaling adaptor)
- FRYL (FRY like transcription coactivator)
- UBC (ubiquitin C)
